Organism: Homo sapiens
Source: GTRD 20.06 (part 1 of 3)
Method: at least one ChIP-seq meta-cluster of the factor in the promoter, -1000 to +100 bp from the transcription start site

Bound genes (7445):
RNF146 HCCS CASS4 CTTN ENSG00000231265 DHX8 CRACR2A PPM1M PAPOLA DYNLT2B ENSG00000235857 RPL36 LOC101928924 AAMDC CD58 MRPL24 JMJD6 SYT5 CBLL1 ERCC1 TAF11 ENSG00000272662 TGM5 C2CD2 SCARB1
AP001432.1 ENSG00000242444 AL355075.3 STAT4-AS1 TYW3 ENSG00000235088 CSNK2B RALA KLF13 AC017104.1 APBB3 DEPDC4 LRRC70 TMCC2 ENSG00000223508 ORC4 LINC00972 MED25 GLT1D1 SPRYD4 DNAAF3 LOC105372738 CELF2 TMEM267 MTMR12
AC112721.2 RNF213-AS1 SRI SGO1 ENSG00000267265 ENSG00000225914 GPR158 LRP6 RRS1 AKNA BLOC1S5 ZSWIM7 DYNC2I2 GTSE1 ENSG00000258704 SELENOW MT-RNR1 B9D1 LHFPL2 AP1B1 AL139288.1 ZNF655 CDK7 ATF7IP HHAT
RPL32P3 ENSG00000280671 MNT BLOC1S5-TXNDC5 KDM3B TUBA1C ZNF227 COX5A ARAP1 STAG1 BTLA POLD4 TRGVB PPIAP51 TFB2M TMEM18 TRPV3 EIF2B4 NCKAP1L AC017083.1 SPAG5 ENSG00000252719 PEX13 RAB5C EIF3D
IL18RAP DNAAF4-CCPG1 AC016876.3 ENSG00000225511 THRAP3 SEMA6A SLC66A2 MCL1 CD40 SPATA13 LRRC46 ACOT9 SPTBN5 AGPAT5 SAMD11 KLF7 EIF2B5 SUPT16H HDAC4-AS1 TLR1 KLF16 TENT4B CDK5RAP1 AMN1 PREX1
CHIC1 ANKRD33BP1 PGGT1B PTK2B PEX12 GPCPD1 SLC25A5-AS1 AL353622.2 RIGI EEF1A1P23 GFOD2 METTL8 ENSG00000272888 NAV2 ENSG00000245552 EOLA2-DT THUMPD3 GLI1 TMC4 HNRNPA1P49 NME8 TTC14 SH3BP2 SPATA12 VIRMA
ZNF79 PCSK6 CTIF TGFBR3 DHRS4L2 POLDIP3 SNORA7A LINC00896 KRT7 NIBAN3 INTU ENSG00000259641 ENSG00000253618 IKZF3 DDX19B SGO2 KMT2A SEMA7A NCOR2 LACTB2 SCP2 ING1 ENSG00000235354 RHEB TSEN34
ZNF225-AS1 RUNX3 PAK2 ARAP3 IL23R DDX46 IFI44L ZBP1 NDEL1 CLSTN3 COMMD1 C2orf68 U2SURP-AS1 RPL10A PTPN18 SYVN1 ZC3H12C MTG1 MSANTD2 ENSG00000235181 HNRNPUL2-BSCL2 ADPRHL1 VRK2 HNRNPF ZFP30
DIMT1P1 TIGD4 INPP4A SEMA3D ANKRD11-AS2 RPL4 TRAC PRELID3BP5 KCNK1 PLPP6 CFLAR PTRH2 IL2RG ENSG00000258427 NUDT5 LYST BPTF LOC101927608 DGKD AL358790.1 TOM1 GNB5 PPP1R10 FBXO34 ENSG00000271040
ENSG00000267140 C2orf92 SDSL ALG1 AC013553.3 FAM13A CCDC137 CCR7 C8G LOC127814295 ATR ARAP2-AS1 FAR2 CLASRP VIPAS39 CUL4B YY1 DGUOK AC016831.1 INTS10 RNVU1-26 LOC646548 HMGN4 RN7SKP223 DCTN5
HECTD1 BEND3 snoZ196 RCC2 SNORD95 SACK1D COX10 SUPT6H PDIA4 LINC00336 ENSG00000229559 GPNMB RICTOR MZF1 FBXW11 TRAF6 KDM2B BRPF1 PPP1R14B-AS1 RIOK3 MCM5 CXXC1 ERBB2 RHBDF1 IDNK
COA1 RBPMS TOB2 ENSG00000267179 OGFR NKG7 SUN2 PNRC2 FGGY SPRY2 GIN1 LITAF ENSG00000277718 ACOXL-AS1 TIMM17A AL135818.1 MBTD1 MUL1 ATP5MC2 H2AZ2-DT SLC11A2 ZNF32 ARL8B LIMD2 KCTD9
ELK4 CYB561A3 ITSN2 MTF1 MTHFD2 ZNF827 ATP6V0B SCAMP1-AS1 PYROXD1 PHTF1 ZNF284 AP002358.1 GUSBP5 ENSG00000267416 AAK1 IFNGR1 AC139100.2 PANK4 CFAP298-TCP10L TRIP10 MDS2 NAMPT SELPLG CARHSP1-DT CENPQ
MT-ND3 MAML2 FBXO28 CASP7 ANKMY1 AL008635.1 COPB1 KIAA0930 STYK1 QARS1 MIR3190 PPP2R3C TSC1 ANKRD46 TMEM187 WDR24 CSF2RB REV3L RBM33 PSMB8 SNHG31 PEAK3 ESCO1 SRCAP ZNF114
AP3S1 RN7SL692P GINS3 CAPN10 TMEM242 SEZ6 AC084864.1 PDE2A ENSG00000196605 MRPL28 ENSG00000280440 POPDC2 ENSG00000277502 REXO5 NFKBIL1 RAG1 PCBP2 MARCHF3 TRAPPC13 CXorf58 CIB2 AL450468.2 GBGT1 SLC1A4 TNFRSF10A
MIR4471 ENSG00000253633 IRAG1-AS1 CACNA1A WDR55 DDOST KTI12 RPL36A-HNRNPH2 COX10-DT BRD7 TOPBP1 SFR1 DENND4C RNU6ATAC ADCY7 RNU6-163P ENSG00000234636 ENSG00000122043 LOC100507250 PPM1G PIPOX ZBTB32 MARK3 NPAT AC015819.2
ERBIN MT-ND4 LINC02324 ENSG00000213888 FIRRM DHX16 RASIP1 RNU6-797P ENSG00000280014 AC090360.1 AC100835.1 CST9 PRP4K RNU2-34P TNS2 NINJ2-AS1 NAA35 KCNH1 CMTM3 AL365436.2 EMX2OS RPL38 ZNF501 ZNF75A LOC105376219
RN7SL33P CHMP2A PRDM4 LSM1 KDM1A ABCA4 SLC39A11 PDP2 SEPTIN2 AL390816.1 MEF2A PRDM1 ENSG00000259467 IRAK4 AC015795.1 LINC02175 MCM8-AS1 NUDCD3 NDFIP2-AS1 SYCP2L CD74 UVSSA SNX1 OTUD1 CEP112
APBB1 MT-TT ENSG00000251317 KLC1 CDKN2A SCARF1 STK40 TRAPPC2 POLR3B CEP63 NAGA CD274 ERN1 SH3RF3 C6orf47 ESR2 SEPTIN7P1 TXN2 FNTA SLA CEP83-DT ZNF425 NSUN3 YKT6 TRAJ47
SMCR8 HROB ENSG00000205534 FSD2 SNRPD1 VLDLR PSMF1 CA13 AKAP10 QRICH2 ITPKB-IT1 RSRP1 LINC00494 MTCL2 MT-ND4L DUX4L17 IDH3A YJU2 PPP1R8 PDLIM7 ANKRD17-DT KPNA1 STAG3L3 USP4 ENSG00000280530
COMMD6 CFAP418 ASNS YIPF3 TMEM198 NME1 MMACHC TAF7 SMG7 SYT17 NDFIP2 ADORA2A MFSD8 DDX39B ZNF35 CDCA5 EXOC1 ENSG00000224358 MIR5094 DNAJC2 PUM1 STAT2 CTSB LTAP1 AL160408.3
SKIC2 PALB2 POC1B-GALNT4 U2AF2 BORCS7 AC093503.2 CFL1 METTL5 NDUFAF5 CAGE1 UBE2B MIEF1 SLC39A13 CCDC152 LOC107985688 ENSG00000238018 PYCARD RAPGEF3 RAB27A ZCWPW2 TUFM AC073896.4 SC5D CD81 CMTR1
FAAH MGAT2 UTP11 SPART AL355001.2 CORO1C ENSG00000272647 NFAT5 TTC3 BUD31 ZBTB38 ZNF569 POLR2M LEPROTL1 SYTL3 RABGEF1 KHNYN BRI3BP GLIPR1L2 DRAM2 CCT7 LINC02392 AC009126.1 ENSG00000279250 PARK7
ZNF397 AC100791.2 ENSG00000224372 ASAH1 ENSG00000267598 ARMH1 CFAP57 NANOS3 ALKBH5 MT-TH CCDC83 TCTN3 MED14 WNT1 PNPT1 DNAJC14 GPRC5B CWC15 AL590787.1 ENSG00000255539 MIR3178 MIR128-1 AC004069.1 ENSG00000246250 NDUFAF1
NR1H2 ZNF506 LOC105370532 NAPA GLRX5 RNGTT PPT2 SLCO3A1 PARP16 RPS10 ENSG00000270316 HOOK2 CDK12 LNCATV MIR188 RSAD1 AC073957.1 COMMD4 WDR25 SOX6 ARL2BP MARK4 NEDD4L AL691403.2 ENSG00000256632
VCPIP1 RNU6-1149P DHRS13 CDC123 TPGS1 MGAT3 VWA7 RPS16 CNIH3 ANK2 MRPL27 ZNF22-AS1 NPL DDX19A-DT LCP1 LOC124904695 KDM7A NEK9 ZCWPW1 IMP3 UBE2F ANGPTL6 ENSG00000217825 TRPC6P5 ZCCHC2
RN7SL38P ETS2 NUF2 SUGT1 RPS6 FBN1 EPG5 AC016257.1 ENSG00000235151 LPCAT1 NFYC ENSG00000249673 PCLAF LINC00973 SLAMF1 ARID2 NDUFA2 AKR1D1 TXNDC17 SLC35B1 LINC02985 ALG1L2 ODR4 GALNT7-DT ADAMTS1
TMEM217 CABP1 CCDC107 ENSG00000256950 ZNF142 MIR4727 CYP20A1 GATC XKR9 CCNI FRAT2 DRAM1 TG ZFAT ZNF19 ZNF581 DNAH8 ATG4C TBC1D16 APOO FERMT3 MAD2L1BP ZSCAN9 FASTKD1 EYA3
RTF2 ETV7 SLAMF7 MPEG1 BEND6 VTRNA1-2 ENSG00000279907 UBAP2 GNB2 METAP1 CYB561D2 MDM2 GSK3B-DT RNVU1-14 PRMT6 SERPINB2 ZNF850 BZW1 MMS22L ITGB2-AS1 PMAIP1 ALDH3B2 NCF4 SF3B4 IL18R1
PCID2 OLAH TMEM150A CSGALNACT2 KLHDC9 MAN2C1 TNFRSF19 PJA2 UTP23 TRAF3IP3 ARIH1 NUTF2 C2CD2L TIAL1 SMAD2 ZNF585A ENSG00000197912 AC092336.1 GTF2A2 ENSG00000244573 ISG20 FBXO15 AL158817.1 NSUN2 FAXDC2
LINC02288 OARD1 PEA15 PIGC RBBP4 BCAT2 TMEM259 CD68 TMEM127 ADARB2 WDR45 ZNF687-AS1 ALKBH3 EIPR1 CCDC102A DUS1L CASP10 THOC7-AS1 MIR4477A WDFY3 AC242426.3 NBN VPS13B-DT SERPINH1 ENSG00000282206
STK17A ZNF234 CNR1 DLGAP1-AS6 TRIM13 TTI2 P2RY8 Metazoa_SRP PRMT3 GEN1 RIPK1 TRAPPC9 CRYZ OCEL1 CCDC121 TBL1X NCKAP5L DGUOK-AS1 IDI2-AS1 ENSG00000233851 ENSG00000170919 PRR18 IKBKB AC110769.2 CLASP1
MED10 LINC00240 ASB6 GDI1 ENO3 AP000769.2 ZNF692-DT MIR4736 RAB13 XRCC5 CFAP251 HNF1B SCYL3 AC128709.1 SPTLC2 ETV5 CCDC57 UBXN2A CIZ1 PPP1CA DOT1L TTC38 ZC3H7A AP000911.1 EIF3F
NAB2 DGKZ AOPEP CFAP161 MRM1 CENPF CTSZ COA5 LINC01366 SERINC4 RBIS AC008764.7 ZNF460 ENSG00000254979 ZNF91 HERC1 MYO9A OGG1 KLC2 ENSG00000218018 AMN1-AS1 AC090617.1 CDK17 ENSG00000230630 AC048383.1
H4C13 RRN3P1 ABCB9 TMEM63A LINC01480 PPP4R3A SSBP4 CCNH LATS1 TFEC ARHGAP25 ZBTB20-AS4 IGHMBP2 ENSG00000231304 USP11 RTRAF AKAP13 SRSF10 CKAP2-DT MTF2 ZNF33A NUP155 IFT74 ASTE1 OTULIN-DT
TIGD2 ENSG00000259747 N4BP2 TPM3 ENSG00000253320 TMEM266-AS1 BTRC ENSG00000263809 RAB11B SNORD60 KNL1 RIPOR3-AS1 ARHGAP9 AL122008.1 AC068724.1 HDAC10 INAVA CTTNBP2 DYNLT4 ZNF668 NDUFAF4 EARS2 ENSG00000264187 XPO6 AGBL5-AS1
PFN2 TTLL4 ENSG00000115239 ZNF706 ATP6V1E1 SPTSSA MIR638 RGS19 NRG4 GSTO1 RNF44 SPAG4 KCNA2 MRPS34 MFAP3 ANKRD26 NEIL1 BAIAP3 ASB10 RBSN ENSG00000223282 PRIM2 ZNF487 TBC1D3P1-DHX40P1 MAG
CALML4 MYOM2 COPS8 ENSG00000249494 MRGBP SEMA4B H4C16 SLC39A8 AC008608.2 PGS1 LAIR2 SOD1P1 MKRN1 ENSG00000233806 ENSG00000278041 NSMAF CHCHD5 TMEM232 INO80B RN7SL121P ENSG00000248249 NDUFB7 SPOP TMEM234 PARP12
E2F6 CDC42SE1 CCDC126 SRSF3 MIR1260A AC007250.1 ENSG00000228737 TTF2 TRAPPC10 VAMP2 ENSG00000234282 ICAM2 LRRC8D UTRN LOC105379327 HPS5 MIR5091 GPT2 ATP5PO LINC01435 SAA1 AC130371.1 LRRC56 ENSG00000277072 BUB1
CCZ1 OPA1 BLNK PAN3 SH2D3A URM1 ERF SRGAP3 AC067817.1 IGFLR1 ALCAM SELE IBA57 ZMPSTE24 CKAP2 NEU4 HLA-DMA AL360270.3 FBXL17 ACBD5 MIR6888 PTGES2 AARS2 BCL2 ZNF230
GSDMB CAMTA1 BBLN PATZ1 ENSG00000274430 LOC105375861 ENSG00000205056 RAI14 ENSG00000236021 SEC24C CALCRL FRG1-DT ENSG00000256206 PRDM10 PRKCH GVINP1 SLFN12L ARHGAP30 ENSG00000260000 RHOG DDX60L ENSG00000262879 COLGALT1 EVL XAF1
MDH1 HIPK1 STT3B CHSY1 TCEA2 FICD AC099063.1 JOSD2 COL16A1 FUOM COX5B TSLIG3B AC012313.7 TSR3 CLEC7A GNAI2 HDAC5 TSTD1 FYRD1 A1BG-AS1 LPAR5 PXT1 TSPAN10 IL7R DMXL2
ENSG00000225039 VPS13C MTRFR KLHL24 LPAR2 YBX3 RXYLT1 ENSG00000238094 RGS10 RCCD1 FRRS1 RIPOR1 LSM5 MIR7-3HG AC018653.3 FABP5P5 EIF3I AC022784.6 EPS15-AS1 DLG2 MBP AC117473.1 PIGG LAMP1 IL17RE
LINC03235 TACSTD2 CLIC5 LMNA MROH6 MBD5 TMEM43 MSH6 DAZAP1 ERICH6-AS1 FRMD4A ZCCHC10 RPL28 RPS29 FAM228B TBCD RNU4ATAC ENSG00000278181 INO80B-WBP1 GMCL1 SNX14 ENSG00000279369 C12orf43 CENPC NEMP1
ENSG00000267261 AC105105.1 ENSG00000234174 RASSF7 LINC00968 GCN1 TBC1D4 SNRPE CCNT1 GABPB2 CNR2 LONP2 CENPP SLC25A23 UBQLN1 CRTC3-AS1 PIK3CD-AS1 ENSG00000250651 PPIL3 TTYH1 AC135782.3 SLC29A3 MON1B ELK3 ENSG00000235013
SLC39A14 SLC9A5 USP38-DT HLA-E UBE4A PRKCD ENSG00000245910 SUB1 TRMT6 AC003991.1 IFT38 RNU4-1 GNGT2 AC010542.2 NEK6 UBR7 ENSG00000215158 TRMT2A ETV3 INTS2 TRPM2 ADGRF5P1 IL6R H3C12 CLDN14-AS1
SCMH1 AC084809.1 CREB3L4 SLC17A5 AC103591.3 WIPF1 SRCAP-AS1 NLE1 EIF3K ENSG00000236318 NR2F2 ENSG00000279074 DDHD1-DT RPA2 MIATNB GHRHR NFXL1 DNAH14 LOC124900275 MIB1 PKM ENSG00000272721 GTF3A KCNN1 ENSG00000233672
AC013762.1 LRCH3 CWF19L2 ENSG00000253394 RPS26P59 MUS81 GMFG TNFSF10 UBE2Q1 RGS14 CREBRF B3GAT1 SLC35E4 ENSG00000141858 TIMM23B ENSG00000255144 ENSG00000105694 TIMM22 BTG1 PCGF2 ENSG00000233797 ZNF8-ERVK3-1 LASP1 ZFP36L1 SMG5
ENSG00000234233 GLUD1 H4C4 SNF8 TAF8 MT-TD RNFT2 SLC50A1 TACC1 CEP95 SLC9A8 H2BC7 LMNB1 RNF157 ERLIN2 SDHD ZNF165 SMNP FBRS NOC4L CORO6 OSGIN2 YIPF4 PRLR ENSG00000256073
TBC1D10A COG3 ZNF687 LOC105371734 CHD1L RAD50 ENSG00000182109 LRRC71 PLAAT3 GAS5 TRAJ34 CLNS1A AMIGO2 GTF2IRD1P1 SCO1 ARMS2 OR4C49P LRSAM1 HOMER2 ARPC1B SSBP2 H4C2 ZNF644 FAM218A COMMD2
ITGAV RNF25 ENSG00000269385 LAMTOR5-AS1 CCNC MAPKAP1 CATSPERG MIR4437 NFKBIZ PCF11 CLPP PAX5 TMPRSS3 DTX3L YTHDF3 LINC02957 DCLRE1C CDIPTOSP CDK19 RGS3 PISD COX16 ARF6 ENSG00000240180 EIF5A
MIR5700 PTDSS2 MGAT5 CD27-AS1 DNAJB12 C12orf75 AL162258.2 EMG1 AL451085.1 FAM117A ARPC4 NBR1 RPSAP52 CNDP2 PTAFR AL683813.1 SRSF8 TGIF1 NHLRC3 AP003472.2 KDM7A-DT BBX DGKA GRAP2 MX1
PRPF40B KEAP1 NKIRAS1 LDHB COMMD10 PGK1 C12orf56 CHRNA1 TAF2 LINC02608 RGS16 AP001267.2 ATG101 STAM2 NIT1 TRAJ31 ENSG00000263212 TOR1B PTPN2 ENSG00000270149 ENSG00000272057 TRIM38 ARRDC2 TPD52L2 ENSG00000236352
SLC26A2 ENSG00000277496 ENSG00000273155 TNFRSF10B DBN1 C1orf74 MYO1C RPL9P24 SERBP1 UBTF ENSG00000257800 DMAC2L KIF20B ITPR1-DT AXDND1 LTB MIR3143 LOC101927702 SNTG2 MTPN DDX1 CCNB1IP1 N4BP2L1 TADA3 ZIC2
ADAT2 UPP1 IQCK MYCBP2 BCS1L PWP2 PMS1 CPOX ACLY SNRPB2 NFE2L2 DTWD2 FKBP10 ENSG00000269749 BIRC7 WHR1 C1QBP ENSG00000228274 TRIM56 NPLOC4 ENSG00000166272 VAMP4 LINC01572 PRDX5 NFYA
SLC71A2 FAM204A ENSG00000241641 RNF168 LOC124900558 JARID2-AS1 FLJ38576 PIGW NRDC ENSG00000215156 TBX6 BECN1 CMTM7 MAD1L1 GGNBP2 CLDN14 ENSG00000231294 SLFN13 RNU6-696P CCDC102B MAP4K1 ENSG00000276302 PPP4C PSMD7-DT PSMB3
SNAPC3 METTL15 AC034102.6 BPI DENND3 IPO4 SEH1L TAF13 TAGAP BX284668.6 DCK ZNF627 LOC107984643 NXT2 AC134349.1 ENSG00000279212 NLRP3 HEXA-AS1 AGBL2 RPP38-DT MPRIP PCED1B-AS1 GSK3B RPS26P9 TMSB4X
PKHD1L1 TOP3B ENSG00000171570 MRPL55 AC138932.5 IDH3B R3HDM2-DT AP000757.2 ZNF410 RCN3 POFUT2 ADAM28 PHIP TNRC18 AMZ2 C22orf46P CRADD GCSAM AC011445.1 DNAJC10 RNU6ATAC32P USP15 AL355076.2 ENSG00000235214 ATM
ARL6IP6 NES NCBP2 RILPL2 AL133551.1 ENSG00000225513 IFRD1 ENSG00000259066 AC011747.2 JAK3 ENSG00000224467 SIGLEC6 CCR10 KCNJ2-AS1 ENSG00000279803 RFX1 COL1A1 SYNJ2BP LINC02642 ENSG00000269243 C1GALT1C1 LOC105375743 ENSG00000269646 DNTTIP1 CLDN1
SPTBN4 C12orf42 AC019118.2 DPY19L3 HMSD MT-RNR2 ITPRIP LINC02377 YWHAEP7 CCT5 FLI1 ENSG00000233509 EXTL2 ENSG00000233483 AL158207.2 TMED5 PPP2CB NOP58 RPS3AP18 TRIM41 EBF1 MAPKBP1 ERICH3 MGAT1 WDR91
FAN1 ATP5F1B GRK6 AC245052.1 IRF2BP1 SLFN11 SLC25A11 C3AR1 CDKL1 IKZF1 TMX3 MT-CYB ENSG00000233537 ENSG00000265342 ENSG00000259763 SIRPB1 RFC2 GTF2I TIMM9 IRF9 ENSG00000217488 SH3GL1 ATP6V1G2 ZNFX1 MRPL44
DRG2 AC009950.1 B3GALT9 ZNF460-AS1 GIMAP2 PRPF38B ERAP2 NORAD LINC03052 SERP1 ZNF383 PUSL1 ENSG00000258623 TRAM2 TXLNA NFATC1 UBXN8 LINC01270 EFTUD2 ENSG00000200084 PGPEP1 ZNF143 PHF19 PEX2 LUC7L2
EIF4E IFI16 ENSG00000198106 DCAF5 PC ENSG00000267487 APMAP NUTF2P4 STAG1-DT DDX27 OR4C3 HHEX PDS5B ENSG00000252804 ATN1 COP1 ENSG00000254427 SLC37A3 VASP ADGRE3 P2RX4 LAPTM5 ENSG00000180385 METTL2B LILRA2
TRIM33 AC007610.2 ZNF700 RPL32 CES2 MIR5194 ISG20L2 RPS26 PSMC1 SHISA5 MRPS18B PRKCSH ATP6V1D KIAA1586 ENSG00000260347 PNPLA4 ANXA2 PYURF ENSG00000280987 RALGPS1 ENSG00000256100 ANKFY1 CPNE2 MPP7 NDUFS7
CARD8 MIR762HG ZNF721 KIAA0825 QSER1 RPS15A LMNB1-DT AC007100.1 AC005972.1 ALAD SS18 UBXN6 RNA5SP168 LINC01999 WDR5B ARFIP2 ATF7-NPFF GNA11 SAMD9 CHD9 MAPK10 PSMD14 ENSG00000256552 SNHG21 ENSG00000273106
ENSG00000259130 TRIM40 LINC02798 VPS25 PLXNB2 RNF19A GSE1 AHNAK KLRK1 GDI2 NDUFA13 TLDC2 LOXL3 NDUFC2-KCTD14 ANAPC13 CNNM3 SSBP3 AGBL5 ENSG00000259273 CD34 GTPBP3 GMPR2 ENSG00000272741 EZR PIGO-AS1
MT-CO3 TRMT112 DDX50 ENSG00000224555 BCAN-AS2 AC025048.1 CNTNAP1 ENSG00000259755 PI16 GOLT1B SIRT6 LOC101926907 C2CD4A IFT56 DNTTIP2 EIF3G MORN1 RPS6KA1 PPIA BORCS5 LIG3 SP3 CISD2 GLUD1P3 STK38L
TM2D3 NDUFV2-AS1 TMEM268 HUS1 ENSG00000213016 CNOT7 ATP13A4 RRAGA SIGLEC10 MRPL54 ORMDL1 ZNF609 SF3B5 RN7SKP127 OTUB1 SBSPON ENSG00000276100 ENSG00000279340 VIM-AS1 RNF144B AFF1 ENSG00000277572 CD101-AS1 EPC2 P2RY6
ENSG00000224565 GALNT3 AP3B1 AL136368.1 ZBED8L GLI4 LINC00861 MRPL16 CHEK2 ZDHHC18 PPIL1 ENSG00000257135 CMPK1 PPT2-EGFL8 POLR3A MEMO1 ZFAS1 LOC124900375 CGGBP1 TLN2 SOS2 KCND2 STK10 RAP1GAP SMTN
GAD1 AP3B2 DPM1 ENSG00000271727 PPP4R3B TASOR2 GPATCH2L LIMS1 KAT2B SYNE2 IMPDH1 DIAPH1 ANKRD13C-DT TEFM RPL36AL ENSG00000273015 AL034428.1 ENSG00000249743 PTPRE PIK3CD CYTH4 MAPK6 H2AC7 LIG4 NEDD8-MDP1
AL358472.3 COXFA4 DEF8 GPR107 ZYG11B ACYP1 TSACC ENSG00000268173 ZCCHC7 PSMA1 ZEB1 CACNA2D4 ETFBKMT ATF7IP2 SNRPA VILL AL353581.1 ARHGAP26 ZMYM4 ENSG00000266929 RND1 GFM1 AC010319.3 AC005618.1 CIRSR
AL358933.1 FLOT2 NRAV TMEM243 AC022509.4 NREP GINM1 LAMTOR3 MIR4512 RBM6 AL161937.1 TAPT1 ENSG00000237797 CENPU RNU1-119P MT-TK DMAP1 RN7SL820P GAS7 LETM1 ATF3 ZNF652-AS1 AC018450.1 PIK3R5-DT ACADM
P2RX1 GIMAP1 GSAP CD99 ZNF367 CASC3 NOXA1 ENSG00000259595 FBXW2 SLC44A1 ENSG00000271855 HPCAL1 ISY1-RAB43 ILF3-DT PDLIM5 SLC24A1 RNU2-17P NR5A1 FKBP15 NRSN2-AS1 GPD2 UBN2 AC021016.3 FSAF1 RPL7AP60
EIF3H ENSG00000271857 SH3GLB2 CLIP2 LOC124906209 TNNI2 ASIC1 SNRPG CARF HEATR1 CD164 SLC33A1 SNX20 NGFR ZNF510 SPNS1 ENSG00000217801 MAPDA LEF1-AS1 PGAP4 RNF38 ENSG00000229766 BCORL1 HIKESHI MIF4GD-DT
RASA1 AC105105.3 H2AX TIFA KIF26B ENSG00000273654 AC011450.1 AL117378.2 USP22 PYGO2 YJU2B ENSG00000224547 AL360012.1 EML2 EPN1 COX7A2 MAGOH SLC38A4-AS1 MAP4K2 SUPT4H1 FAS SSX2IP DPP6 ECT2 POU2F1
CLEC4A RBM17 UBQLN1-AS1 SNX8 LOC124904154 SLC2A5 NFASC ENSG00000261727 RNF122 GRWD1 BAZ1A-AS1 GNPAT FMC1 SGK1 PXMP2 ZKSCAN4 UBAC2 POLR2J4 LSR SPMIP4 USP39 ZNF570 LIMK2 ZNF446 ENSG00000267986
AC006581.1 TH2LCRR TIMM23 TM7SF3 HERPUD1 APOBEC3D SMC6 ANTXR2 DNAAF4 ENSG00000248101 ENSG00000282682 SUGCT PA2G4 CCDC69 ZNF48 GON7 CCDC12 TMBIM4 ENSG00000227036 ARMC9 ADAM6 STX16-NPEPL1 IPCEF1 ENSG00000255968 ENSG00000272822
DDX18 PPP1R14B PDZRN3 TPRG1L AC005332.1 CYP4V2 ACTR3 ENSG00000283563 ZNF597 WDR75 LINC01629 LOC100996437 TMED10 SLC31A1 SRPRA PRPF3 CEBPZ MSL2 SF1 DAPP1 BAZ2A CREB3 DENND5A TXNDC12 ENSG00000263934
ITK SRP54 GATB AC004908.2 MIR142HG CAP1 HSD11B1-AS1 EIF3E PPA2 ENSG00000263917 COMT H1-4 RPS19 AP000547.3 POLR1H TTC1 CLK3 AGTPBP1 AC016738.1 AC135012.2 AC093249.2 IER3 SLC4A8 LXN HAUS8
SF3B2 GPR82 ANKAR CD22 ENSG00000260342 ENSG00000236591 C12orf57 MALT1 ZNF786 ZBTB22 LRRC8C-DT ENSG00000254091 WDR12 AC034102.3 GEMIN6 BFSP2 HSD17B11 HDGF POU2AF1 ENSG00000253665 CDC16 RPS14 ARPC5 RAB3GAP2 LINC00970
GALNT5 RAPGEF1 AC013565.3 PLAC8 NT5C2 ZNF266 H2AC12 NOC3L LSP1 CAPS2 MLEC SIDT1 CHLSN MIR99AHG SYNGR3 AL024474.2 SEPTIN1 TMEM198B CHCHD2 ANO8 FAM120B RBPJ ZBTB6 GVQW3 RAE1
GRPEL2 BLOC1S6 PDE6D MTTP WASHC5 MTHFD1L KDM6B KAT6B FBL DLL1 MIR4513 DDX59-AS1 PWWP2A ENSG00000276087 ITGB1 ENSG00000224086 ENSG00000158169 VPS26C UTP3 LCP2 RLIM CALCB TM2D1 ANAPC10 SNRPB
CALD1 PSTPIP1 RCOR1 SLC7A11 BAZ2B UQCC1 NR2F6 LRRFIP1 CD38 IMPA1 PIP5K1B PPP1CB ZNF295-AS1 IGFBP7 COL4A2 ENSG00000231770 MYBPC2 RPS10-NUDT3 LEKR1 ADAM33 RN7SKP192 VTI1A RNF167 UQCC6 EHD1
CCR5 LARGE1 MRPL58 WASL PCSK6-AS1 F2RL3 DUSP6 SNORD23 PTPN6 PPP3CB R3HDM1 SMG9 ENSG00000272523 LOC100421868 ENSG00000231795 OXCT1 ZDHHC11B TRIM52 ENSG00000203761 ESYT3 HOXC4 NRP2 ZBED5-AS1 THBS4 WNT2B
MOCS3 ATP8A1 MTO1 BATF2 B3GNT8 CDK11A SLC6A6 EDDM13 ENSG00000258017 NCEH1 WNT10A CHILL1 MCM4 FMR1-AS1 TMEM44 MYD88 UTS2B C11orf71 GPBP1 RPS7 GOT2 TAF5 POLR3C OCIAD2 MSRA
CAPRIN1 AZIN1 CTCF APP UBFD1 VARS1 AL645465.1 AL031432.3 RBMS3-AS3 AL356488.2 MAN1A2 PNRC1 EIF1B MFSD11 ENSG00000263884 RASSF5 ZNF500 LIPT1 TMEM229B RIN3 NACA ATP13A3 ESR1 SLC8A1 TTC22
RYR2 SEPTIN9 ENSG00000259053 NUP210 INTS12 ENSG00000257718 ZBTB37 RPS3A PPIP5K2 TIGIT NDUFC2 RGL4 NDUFS3 KU-MEL-3 MIR4655 ENSG00000260584 UBL5 ZNF705A ITGB3BP RPAIN ENSG00000267174 RNF185 TMEM59 ENSG00000273004 GAR1
LRIG3 ADNP SACK1A CYSLTR1 AP000781.1 DYNC2H1 XXYLT1-AS2 UBOX5 UBE2V1P7 ST6GALNAC4 RPF1 STOML2 RING1 SETX VCAM1 MTMR9 TRIM25 HRAS LINC01258 ENSG00000258674 LCT-AS1 PARP6 AL158832.1 BEGAIN RN7SL346P
BTG2 HEY2-AS1 PALS1 SEC22B LINC00885 SLC18B1 DTHD1 ENSG00000229172 RPL17P2 ENSG00000243300 SLC9A7 ENSG00000232912 SPIN4 TWF1 AL138831.1 FBRSL1 VPS41 UBALD2 GBP4 ENSG00000120709 LOC124905170 SLC48A1 SOCS2 LSM8 NIFK-AS1
ENSG00000186854 CALM3 UBC SEC24A SHBG ENSG00000272104 AF230666.1 SH2D3C ZNF841 SRGN DNAJB6 THAP1 SLC25A51 EIF4G2 PLAU MBNL1 M6PR UPF1 TUBA1B ARHGEF19 NDUFAF6 HPS4 ANKLE2 LOC124904983 MAZ
PRXL2B PGM3 RB1-DT CD69 DBNDD1 IGF2BP3 MCEMP1 AC074029.3 DNM2 RAB24 TFAM HOMER1 LOC100130357 RPS3 WWTR1 DARS1-AS1 CEP290 ENSG00000246560 PCDHGC3 USP54 DUSP22 LINC00667 CBX3 TRIM23 CD36
MAP1LC3B SH3BP1 LINC02863 AC009133.4 RCHY1 ENSG00000254699 ENSG00000244879 KANSL1 ENSG00000224128 CARMIL1 PUS10 ZEB2 ENSG00000259171 SRSF1 URB1 MRPS18C COIL ENSG00000270342 ENSG00000274760 ARHGAP31-AS1 RPLP1P13 ALG10B RPN1 SPACA6 GFI1B
SAP30L-AS1 ZNF302 ZNF252P WDR37 AL392046.1 RO60 CHRNA6 AIM2 LINC01779 LHPP ENSG00000231102 CTDP1 FSIP1 SNORD84 ENSG00000267484 MRFAP1 PPP2R1A LGALS2 TMEM123-DT LINC00877 GMFB LIN9 FUCA1 CAVIN3 RABGAP1L
EEIG2 AC011840.3 AC005972.3 TFDP2 PBRM1 PIGL CD44 ENSG00000226659 ENSG00000245281 KATNB1 AHI1-DT ARHGEF12 FRAT1 AL513320.1 ENSG00000156273 NUP153 DPH5-DT FUZ GIMAP5 SH2B1 FCRL6 LOC105374971 TENT4A TLNRD1 PTCH1
NEDD8 SSU72-AS1 CWC25 AC137735.1 LINC02579 TYW5 PDE4B FOXP4 EIF2S3 GYG1 CLIC2 SPTLC1 RASSF3-AS1 USF1 ARFRP1 CDC73 KLHL27 PPM1F ACTMAP MIR4453HG RPS27L SRA1 RFK MIR5696 RPL39
ZBTB35 HNRNPR FRMD4B EXOSC4 WDR36 P2RY10 ZNF691-DT ZFP62 ZNF528-AS1 ZNF274 STXBP5 AL928654.2 MT-TI CHAMP1 MLKL MT-TL2 ENSG00000181222 GPR85 RNASE6 SCAF8 NUP88 CXCL16 SYNE3-AS1 PARP10 COPS7A
MIR3680-1 USPL1 TNFSF11 XIST RCBTB1 AC025031.4 ARHGAP42 AC114489.1 SHLD3 LOC124902453 ZRANB2 U62631.1 WDR47 CYCSP23 ARGLU1 AC112219.2 DYNLT1 ENSG00000261496 ENSG00000280326 PSPH GYPC BBS2 MBD6 PRCD AC008443.4
SPATA1 GNAS SLC23A2 MIR155HG ZKSCAN5 PRKACB BBIP1 RARS2 UBL7-DT DNAI7 ENSG00000183308 Y_RNA YWHAB ENSG00000263682 SLC60A1 TRAPPC6A ENSG00000251464 NSFL1C LAMA2 ENSG00000277602 PML TARS1 TPR SREK1IP1 ENSG00000261471
PHF2 YIPF2 PTK6 PSME3 CSTF2T MIR7-3 RN7SL832P LRRC8B SPG21 GCA PBX2 ASXL2 MIR2113HG ELF2 NR1H3 CEACAM21 APOBEC3H PSTK S1PR1 ZNF888 NDUFB9 GYPB AP005131.2 DKKL1 RAB12
LOC124900246 OSM ARHGEF1 ULK4 RHOC CSGALNACT2-DT ENSG00000230731 HSPA9 PIP4P1 ENSG00000273269 AP3M2 ENSG00000283233 MIR6083 CCAR2 ENSG00000258082 SNORA13 MFF-DT MIR567 COPS4 ENSG00000260265 TAPBPL UBA7 YME1L1 ENSG00000258568 GPR141

Factor: ETV6 (ETS variant transcription factor 6)
